Organism: Rattus norvegicus
Source: Rat Genome Database disease ontology annotations
Evidence codes: HEP high-throughput expression pattern; IDA direct assay; IEP expression pattern; IMP mutant phenotype; ISO sequence orthology

Genes annotated directly (140):
- Abcc8 (ATP binding cassette subfamily C member 8): IEP PMID:21907492
- Abcc9 (ATP binding cassette subfamily C member 9): IEP PMID:21907492
- Adrb2 (adrenoceptor beta 2): treatment, ISO PMID:19912227
- Agt (angiotensinogen): IDA PMID:20886512
- Akap12 (A-kinase anchoring protein 12): IEP PMID:19937403
- Amigo3 (adhesion molecule with Ig like domain 3): IEP PMID:23613963
- Apoa1 (apolipoprotein A1): IEP PMID:2493483
- Apoe (apolipoprotein E): IEP PMID:2493483
- Bdkrb1 (bradykinin receptor B1): IMP PMID:18182225
- Bdkrb2 (bradykinin receptor B2): IEP PMID:18182225
- Bdnf (brain-derived neurotrophic factor): IEP PMID:22309829 | treatment, IDA PMID:24388817
- C3 (complement C3): IEP PMID:1799436; IEP PMID:18052971
- Cacna1d (calcium voltage-gated channel subunit alpha1 D): IEP PMID:16026470
- Cacna1h (calcium voltage-gated channel subunit alpha1 H): IEP PMID:22972512
- Cacna1i (calcium voltage-gated channel subunit alpha1 I): IEP PMID:22972512
- Calca (calcitonin-related polypeptide alpha): ISO from CTD PMID:19852068
- Capn1 (calpain 1): IEP PMID:24745757
- Capn2 (calpain 2): IEP PMID:24745757
- Casp12 (caspase 12): IDA PMID:29659443
- Casp3 (caspase 3): IEP PMID:29659443
- Casp7 (caspase 7): IEP PMID:29659443
- Casp8 (caspase 8): IEP PMID:29659443
- Cat (catalase): IEP PMID:19675389
- Cav1 (caveolin 1): IEP PMID:21795534
- Ccl2 (C-C motif chemokine ligand 2): IEP PMID:19059387; ISO PMID:22564672
- Ccl5 (C-C motif chemokine ligand 5): IEP PMID:19152028
- Ccr2 (C-C motif chemokine receptor 2): ISO PMID:24907405
- Cdkn1b (cyclin-dependent kinase inhibitor 1B): IEP PMID:21959983
- Cers2 (ceramide synthase 2): IEP PMID:22393241
- Cnr2 (cannabinoid receptor 2): treatment, IDA PMID:19345493
- Crcp (CGRP receptor component): IEP PMID:12895509
- Creb1 (cAMP responsive element binding protein 1): IEP PMID:19918364 | treatment, IDA PMID:33596416
- Crh (corticotropin releasing hormone): IEP PMID:21684787
- Crlf2 (cytokine receptor-like factor 2): IEP PMID:34281158
- Cx3cr1 (C-X3-C motif chemokine receptor 1): IEP PMID:15341587; ISO PMID:20524966 | treatment, IEP PMID:20921832
- Cyp11a1 (cytochrome P450, family 11, subfamily a, polypeptide 1): IEP PMID:16632873
- Cyp17a1 (cytochrome P450, family 17, subfamily a, polypeptide 1): IEP PMID:17720801
- Dbn1 (drebrin 1): IEP PMID:11578820
- Dnmt3a (DNA methyltransferase 3 alpha): ISO PMID:22031875
- Elavl4 (ELAV like RNA binding protein 4): IEP PMID:12957493
- Fas (Fas cell surface death receptor): IEP PMID:29970988
- Fgfr1 (Fibroblast growth factor receptor 1): IEP PMID:8971765
- Fto (FTO, alpha-ketoglutarate dependent dioxygenase): IMP PMID:33829413; IMP PMID:36545239
- Fubp1 (far upstream element binding protein 1): IEP PMID:23939805
- Gc (vitamin D binding protein): ISO PMID:15509515
- Gch1 (GTP cyclohydrolase 1): IEP PMID:23515624
- Gdnf (glial cell derived neurotrophic factor): IEP PMID:10852218
- Gfra1 (GDNF family receptor alpha 1): IEP PMID:20533358
- Gfra3 (GDNF family receptor alpha 3): IEP PMID:10852218
- Gpx3 (glutathione peroxidase 3): treatment, IEP PMID:28508406
- Grin1 (glutamate ionotropic receptor NMDA type subunit 1): IEP PMID:26656067
- Grin2b (glutamate ionotropic receptor NMDA type subunit 2B): IEP PMID:26656067
- Gsk3b (glycogen synthase kinase 3 beta): IDA PMID:27125978
- Hgf (hepatocyte growth factor): treatment, ISO PMID:18941443
- Hmgb1 (high mobility group box 1): treatment, IMP PMID:23991202
- Hmox1 (heme oxygenase 1): treatment, IDA PMID:23224421
- Hrh3 (histamine receptor H3): IDA PMID:17350523
- Hsd3b1 (hydroxy-delta-5-steroid dehydrogenase, 3 beta- and steroid delta-isomerase 1): IEP PMID:12648755
- Hspa1b (heat shock protein family A (Hsp70) member 1B): HEP PMID:31807058
- Icam1 (intercellular adhesion molecule 1): IEP PMID:20546684
- Il10 (interleukin 10): treatment, IDA PMID:22889616; IEP PMID:22173123
- Il1b (interleukin 1 beta): treatment, IEP PMID:22173123
- Il1rn (interleukin 1 receptor antagonist): ISO PMID:12574433
- Il6 (interleukin 6): IEP PMID:20519054
- Il6r (interleukin 6 receptor): IEP PMID:20519054
- Jak1 (Janus kinase 1): IEP PMID:32012267
- Jam3 (junctional adhesion molecule 3): IEP PMID:22950044
- Jun (Jun proto-oncogene, AP-1 transcription factor subunit): IEP PMID:8583508
- Kars1 (lysyl-tRNA synthetase 1): IEP PMID:25467976
- Kcnc4 (potassium voltage-gated channel subfamily C member 4): IEP PMID:17855600
- Kcnj11 (potassium inwardly-rectifying channel, subfamily J, member 11): IEP PMID:17108688
- Kcnj8 (potassium inwardly-rectifying channel, subfamily J, member 8): IEP PMID:21907492
- Lamp2 (lysosome associated membrane protein 2): treatment, IEP PMID:30015858
- Lrp1 (LDL receptor related protein 1): IEP PMID:26656067 | treatment, ISO PMID:18060043
- Mag (myelin-associated glycoprotein): treatment, IDA PMID:17705198
- Map2 (microtubule-associated protein 2): IEP PMID:21933624
- Mc4r (melanocortin 4 receptor): IEP PMID:21985621
- Mir182 (microRNA 182): IEP PMID:22917588
- Mir21 (microRNA 21): IEP PMID:25484256
- Mir221 (microRNA 221): IEP PMID:22393241
- Mir222 (microRNA 222): IEP PMID:22393241; IEP PMID:25484256
- Mir381 (microRNA 381): IEP PMID:30142543
- Mir96 (microRNA 96): IEP PMID:24234845
- Mmp9 (matrix metallopeptidase 9): treatment, IEP PMID:25172308
- Mpz (myelin protein zero): treatment, IEP PMID:23545781
- Mtor (mechanistic target of rapamycin kinase): IMP PMID:20452291
- Myh4 (myosin heavy chain 4): treatment, IEP PMID:14973145
- Nefh (neurofilament heavy chain): IEP PMID:3135913 | treatment, IEP PMID:12445968
- Nefl (neurofilament light chain): IEP PMID:12445968; IEP PMID:12638730; IEP PMID:3135913
- Nefm (neurofilament medium chain): IEP PMID:12638730; IEP PMID:3135913 | treatment, IEP PMID:12445968
- Nf1 (neurofibromin 1): IEP PMID:8847098
- Nfkbia (NFKB inhibitor alpha): treatment, IDA PMID:18938092
- Ngf (nerve growth factor): ISO PMID:32652504 | treatment, ISO PMID:22776032
- Ngfr (nerve growth factor receptor): IEP PMID:23138653; ISO PMID:17576803
- Nlgn2 (neuroligin 2): IEP PMID:17492651
- Nlgn3 (neuroligin 3): IEP PMID:17492651
- Nmnat1 (nicotinamide nucleotide adenylyltransferase 1): IEP PMID:16914673
- Nos1ap (nitric oxide synthase 1 adaptor protein): IEP PMID:17768032
- Nrg1 (neuregulin 1): treatment, IMP PMID:20957456
- Nts (neurotensin): IEP PMID:8518953
- Oprl1 (opioid related nociceptin receptor 1): IEP PMID:15862535
- Oprm1 (opioid receptor, mu 1): IEP PMID:26917724; IEP PMID:31836522
- Pcna (proliferating cell nuclear antigen): IEP PMID:23014974
- Pcsk5 (proprotein convertase subtilisin/kexin type 5): IEP PMID:9729404
- Pdgfra (platelet derived growth factor receptor alpha): IEP PMID:19909480
- Pdgfrb (platelet derived growth factor receptor beta): IEP PMID:19909480
- Plat (plasminogen activator, tissue type): IEP PMID:18716863
- Plau (plasminogen activator, urokinase): IEP PMID:18716863 | treatment, IDA PMID:21151668
- Pmp22 (peripheral myelin protein 22): IEP PMID:1556154
- Ppargc1a (PPARG coactivator 1 alpha): IDA PMID:22996345
- Ptafr (platelet-activating factor receptor): IEP PMID:22296727
- Ptn (pleiotrophin): IEP PMID:18365878
- Qars1 (glutaminyl-tRNA synthetase 1): IEP PMID:25467976
- Ran (RAN, member RAS oncogene family): IDA PMID:18667152
- Ranbp1 (RAN binding protein 1): IEP PMID:18667152
- Rangap1 (RAN GTPase activating protein 1): IEP PMID:18667152
- Rara (retinoic acid receptor, alpha): ISO from CTD PMID:16782282
- Rarb (retinoic acid receptor, beta): ISO from CTD PMID:16782282
- Rchy1 (ring finger and CHY zinc finger domain containing 1): IEP PMID:21959983
- Reg3b (regenerating family member 3 beta): IEP PMID:21561713
- Rgma (repulsive guidance molecule BMP co-receptor a): IEP PMID:16863689
- Rpsa (ribosomal protein SA): IEP PMID:19196078
- Runx1 (RUNX family transcription factor 1): ISO PMID:22216140
- Rxra (retinoid X receptor alpha): ISO from CTD PMID:16782282
- Scn10a (sodium voltage-gated channel alpha subunit 10): IMP PMID:21965668
- Serpine1 (serpin family E member 1): treatment, IDA PMID:25967608
- Serpinf1 (serpin family F member 1): treatment, ISO PMID:10441236
- Sigmar1 (sigma non-opioid intracellular receptor 1): treatment, IEP PMID:36373991
- Slc17a7 (solute carrier family 17 member 7): IEP PMID:23835161
- Slc17a8 (solute carrier family 17 member 8): IEP PMID:23835161
- Snw1 (SNW domain containing 1): IDA PMID:23389663
- Sod1 (superoxide dismutase 1): severity, ISO PMID:21489258 | treatment, IDA PMID:15707675
- Timp3 (TIMP metallopeptidase inhibitor 3): IEP PMID:25484256
- Tlr2 (toll-like receptor 2): ISO PMID:21125644
- Tlr4 (toll-like receptor 4): IEP PMID:22173123; IMP PMID:22173123; ISO PMID:18615568
- Tnf (tumor necrosis factor): treatment, IEP PMID:22173123
- Tnfrsf1a (TNF receptor superfamily member 1A): IEP PMID:11240015; ISO PMID:9582261
- Tnfrsf1b (TNF receptor superfamily member 1B): IEP PMID:11240015
- Trpv1 (transient receptor potential cation channel, subfamily V, member 1): IEP PMID:22108615 | treatment, IMP PMID:15837818; IMP PMID:29768956
- Tslp (thymic stromal lymphopoietin): IEP PMID:34281158

Further genes annotated to more specific terms (1):
Bloc1s2

Disease: sciatic neuropathy
Disease or damage involving the SCIATIC NERVE, which divides into the PERONEAL NERVE and TIBIAL NERVE (see also PERONEAL NEUROPATHIES and TIBIAL NEUROPATHY). Clinical manifestations may include SCIATICA or pain localized to the hip, PARESIS or PARALYSIS of posterior thigh muscles and muscles innervated by the peroneal and tibial nerves, and sensory loss involving the lateral and posterior thigh, posterior and lateral leg, and sole of the foot. The sciatic nerve may be affected by trauma; ISCHEMIA; COLLAGEN DISEASES; and other conditions. (From Adams et al., Principles of Neurology, 6th ed, p1363)
Identifier: DOID:11446
Synonyms: Sciatic Nerve Disease; sciatic nerve diseases; Sciatic Nerve Injuries; Sciatic Nerve Injury; Sciatic Nerve Neuralgia-Neuritis; Sciatic Nerve Palsies
Parent terms: is a lesion of sciatic nerve
Child terms with annotated genes: Sciatica (2)
